iModulon: Salicylate Induced iModulon
Species: Mycobacterium tuberculosis H37Rv
Database: iModulonDB, dataset modulome
Function: Manually annotated iModulon where genes were found to change expression when exposed to salicylate
Category: Metal Related
Overlap with the known regulon: precision 0%, recall 0%
Method: independent component analysis of an RNA expression compendium
Expression variance explained: 0.33%

Member genes:
- Rv0559c: hypothetical protein [Function unknown]
- Rv0560c: benzoquinone methyltransferase [Secondary metabolites biosynthesis, transport, and catabolism]
